Organism: Drosophila melanogaster
Source: Alliance of Genome Resources curated wild-type expression

Genes expressed here (1):
- 5-HT7 (5-hydroxytryptamine (serotonin) receptor 7): (adult stage, in situ reporter) PMID:34696823; (adult stage, in situ reporter) PMID:36876123

Structure: adult ellipsoid body ring neuron R3d
Ring neuron R3 that projects along the lateral ellipsoid body fascicle toward the anterior ellipsoid body surface, turns posteriorly into the central canal, then spreads centrifugally throughout the inner central domain, partially overlapping with R3m and R3a (Omoto et al., 2018). Microglomerular dendritic endings of R3d fill the posterior region of the inferior bulb, and a few additional microglomeruli are observed in the dorso-medial part of the anterior region of the inferior bulb (Omoto et al., 2018).
Identifier: FBbt:00047037
Synonyms: ER3d; ring neuron R3 distal
Parent terms: is a adult ellipsoid body ring neuron R3
